# ZFHX3

Organism: Homo sapiens
Source: miEAA, NPInter mature

microRNAs (106):
hsa-miR-100-3p, hsa-miR-1184, hsa-miR-1206, hsa-miR-1207-3p, hsa-miR-1226-3p, hsa-miR-1252-5p, hsa-miR-1255a, hsa-miR-1264, hsa-miR-1272, hsa-miR-1278, hsa-miR-128-3p, hsa-miR-129-2-3p, hsa-miR-1290, hsa-miR-1293, hsa-miR-1297, hsa-miR-1305, hsa-miR-130a-3p, hsa-miR-130b-3p, hsa-miR-142-3p, hsa-miR-150-3p, hsa-miR-15a-3p, hsa-miR-15b-3p, hsa-miR-16-1-3p, hsa-miR-181b-3p, hsa-miR-184,
hsa-miR-188-3p, hsa-miR-195-3p, hsa-miR-204-5p, hsa-miR-211-5p, hsa-miR-2114-3p, hsa-miR-2115-3p, hsa-miR-216a-3p, hsa-miR-223-3p, hsa-miR-26a-1-3p, hsa-miR-26a-2-3p, hsa-miR-26b-3p, hsa-miR-27a-3p, hsa-miR-27b-3p, hsa-miR-28-3p, hsa-miR-29b-2-5p, hsa-miR-3065-3p, hsa-miR-30a-3p, hsa-miR-30c-1-3p, hsa-miR-30c-2-3p, hsa-miR-30d-3p, hsa-miR-30e-3p, hsa-miR-3120-3p, hsa-miR-3129-5p, hsa-miR-3134, hsa-miR-3139,
hsa-miR-3149, hsa-miR-3163, hsa-miR-3167, hsa-miR-3169, hsa-miR-3175, hsa-miR-3185, hsa-miR-330-3p, hsa-miR-3681-3p, hsa-miR-373-3p, hsa-miR-374b-3p, hsa-miR-424-3p, hsa-miR-4291, hsa-miR-4307, hsa-miR-4310, hsa-miR-4311, hsa-miR-4465, hsa-miR-452-3p, hsa-miR-488-3p, hsa-miR-494-3p, hsa-miR-497-3p, hsa-miR-511-5p, hsa-miR-512-3p, hsa-miR-513c-5p, hsa-miR-514b-3p, hsa-miR-515-3p,
hsa-miR-519e-3p, hsa-miR-524-3p, hsa-miR-525-3p, hsa-miR-532-3p, hsa-miR-541-3p, hsa-miR-544a, hsa-miR-545-3p, hsa-miR-548b-3p, hsa-miR-559, hsa-miR-561-3p, hsa-miR-579-3p, hsa-miR-581, hsa-miR-582-3p, hsa-miR-589-3p, hsa-miR-607, hsa-miR-623, hsa-miR-624-3p, hsa-miR-642a-5p, hsa-miR-643, hsa-miR-649, hsa-miR-664a-3p, hsa-miR-6838-5p, hsa-miR-7-1-3p, hsa-miR-7-2-3p, hsa-miR-708-3p,
hsa-miR-758-3p, hsa-miR-802, hsa-miR-876-3p, hsa-miR-888-3p, hsa-miR-9-3p, hsa-miR-95-3p
